Organism: Homo sapiens
Source: Harmonizome dataset PID Pathways
Set type: pathway
Association: protein-pathway associations from curated pathways
Measurement: association by literature curation

Genes (30):
AKT1, BIRC2, BIRC3, C4BPA, CBLB, CD40, CD40LG, FCAMR, IL4, JAK3, JUN, MAP2K4, MAP3K1, MAP3K14, MAPK10, MAPK11, MAPK14, MAPK8, MAPK9, MYC, NFKB1, NFKBIA, RELA, STAT5A, TDP2,
TNFAIP3, TRAF1, TRAF2, TRAF3, TRAF6

Gene set: CD40/CD40L signaling
Link: http://public.ndexbio.org/#/network/1971792f-6190-11e5-8ac5-06603eb7f303
